Organism: Homo sapiens
Source: Enrichr library Rummagene signatures
Set type: gene sets mined from supplementary tables of open-access papers
Resource: https://rummagene.com/

Labelled up (114):
ALOX5AP ANKRD10 ARL4C ARMCX1 ARNT2 ASS1 ATF3 BEX4 BTG2 BTG3 CAPG CASP1 CD40 CDC42EP3 CDKN1A CHAC1 COL9A2 CPE CRABP2 CTNND1 CXADR DIPK1A DNAJB2 DNMT3A DUSP11
DYRK3 EDN1 EPAS1 EXPH5 EXT1 FGFR2 FHL1 FKBP4 FUT1 FZD1 GADD45A GAS6 GATA6 GBP1 GBP2 GBP3 GJA1 H1-2 H2AC4 H2AC8 H2BC5 HSPA13 IDO1 IER5 IFNAR1
IPO13 IRF6 IRF9 ISOC1 ISYNA1 JAG1 KCNJ2 LAMP3 LDOC1 LPAR6 MEIS2 MEST MICAL2 MOSPD1 MYO1B NLRP2 NLRP7 NT5E NUPR1 NVL NXN ORC1 PEA15 PEG10 PIK3CA
PLA2G4A PLEKHM1 PLEKHO1 PLXNB2 PMAIP1 PMM2 POLR1C PTP4A3 PTPRK RAD1 RCBTB2 RNASE1 RSAD2 RTN2 SDC1 SHB SIRPA SLC2A5 SNAI2 SOCS2 SPRY1 STON1 STON1-GTF2A1L STX3 SULF1
SUPV3L1 TFAP2A TFRC TMEM158 TNFSF4 TPP1 TRAPPC6A TRIB3 TRIM13 TTC39A VAMP1 VEGFA VTCN1 ZFP36L2

Set: PMC8438179-DataSheet1.xlsx-Import Up CoV NHBE Vs Mock NHBE-Unnamed 1
Study: PMC8438179
